Transcription factor: KLF5 (KLF transcription factor 5)
Species: Homo sapiens
Database: ChEA3 tissue library, brain
Content: genes co-expressed with the factor in samples of this tissue

Co-expressed genes (300):
SERPINB5, TGFA, SOD3, IFNL1, SPANXA1, SPANXA2, S100A11, PMEPA1, FGFRL1, CPA6, FLG, KLHDC7B, KRT80, IFNL2, GDF15, FURIN, UGT1A8, ITGA3, CXCL1, FERMT1, ACTN4, PERM1, KRT19, MELTF, AREG,
CTSZ, KCNN4, SPINT1, LGALS3BP, KRT16, PKP1, EPSTI1, PLXND1, OAS3, EPS8L2, ITPR3, OAS2, IL11, S100A14, PXN, CD70, NLRP7, PKP3, MUC16, MYOF, TM4SF1, KRT14, PERP, DHX58, HELZ2,
IFNL3, ABCD1, RBBP8NL, ST14, FLNB, TCIRG1, LAD1, SAMD9, PIEZO1, TNFAIP3, TRIM29, ANO9, CTAGE8, SLCO1B3, CALML5, CMPK2, SLC7A5, EPCAM, JUP, OAS1, NBEAL2, CGB7, CLDN7, S100A16, TGFB1,
GPRC5A, NIBAN2, PRR15L, TACSTD2, PLEKHN1, CHRNA9, MYH9, ERRFI1, RAC2, SACK1H, ESRP1, CTB-60B18.22, TICAM1, GATA4, NT5E, STC1, CALML3, IFI6, PAGE2, TOR4A, PYGB, WDR1, CGB8, ADGRE5, KRT18,
S100P, ISG15, TAGLN2, MSLN, DSP, SERPINE2, C1orf116, LAMA5, VTCN1, SLC4A2, GJB2, MX2, PRR15, P4HB, CAPN2, RRBP1, ARHGEF5, TRIM25, CAVIN1, ANPEP, TBX3, BCL9L, CALR, KRT17, PARP10,
PKM, CTAGE4, PTHLH, GJD3, TNFRSF12A, KDF1, SBNO2, COL7A1, ACTN1, AHNAK, FLNC, LY6E, PLP2, OVOL1, IFNB1, S100A10, EHBP1L1, MFGE8, MYO1C, SPANXD, MFSD6L, BNC1, S100A2, GABRP, TGM2,
SH2D4A, SDC4, ECE1, TLN1, IQGAP1, BCAM, UCN2, CDCP1, CDH1, LAMB1, GRN, CXCL8, SAMD9L, PML, EHF, RBM47, CRIM1, CAPN1, FLNA, CDC42EP1, IRAK1, CAST, HSPG2, ADRA1B, NFKB2,
IRF6, VGLL1, TIMP3, ITGB4, RAVER1, RSAD2, DSG2, HLA-C, TAP1, PLOD3, TRIM14, KRT8, EVPL, FXYD5, ADAM15, PARP12, HCG4P11, ZBTB7B, PIK3AP1, ELF4, TMCO4, HOXD10, PRSS22, GATA3, G6PD,
PLEC, ANXA3, RAB25, GALNT3, LASP1, PLAT, ZYX, OCIAD2, ARHGEF34P, KRT7, TIMP1, FOSL2, MX1, HOXC12, EPHA2, EIF4G1, HLA-A, CNGA2, SLC26A9, LAMC1, SYTL5, TAP2, CLDN6, ITGB1, SHC1,
FSTL3, NCOR2, COL11A2, GALNT2, MAFK, GAPDHP57, PRKCSH, NRP2, SLCO2A1, FEM1AP4, LMF2, HHLA1, LGALS9, GANAB, WNT6, FN1, AC093162.5, ZBED2, B4GALT1, FOSL1, LAMP1, GRHL2, ITGB6, PAPPA, HOXD11,
NLRC5, RHOD, GPAT3, PLXNB2, LYPD6B, APOBEC3B, PDIA3, TMEM54, CLDN25, CTSD, SEC61A1, LCE1E, CPT1A, CDH3, F11R, AZGP1, GJB3, PFN1, KRT23, OSMR, UNC93B1, ARHGDIA, AC007326.1, SECTM1, ANXA11,
TPM1, MYL9, MFAP5, KANK4, CD109, LRATD2, PLAU, GATA6, ANXA1, RP11-545J16.1, ESYT2, HORMAD1, DAG1, STAT1, SCARF2, ISY1-RAB43, RHOC, BSG, HAPLN1, EZR, RP11-761N21.2, VCL, CST6, GRB7, PRSS8
